cytoskeleton organization (GO:0007010)
Mus musculus, miEAA, GO Annotations indirect mature

microRNAs (176):
mmu-miR-384-5p, mmu-miR-5101, mmu-miR-30c-5p, mmu-miR-362-5p, mmu-miR-212-5p, mmu-miR-494-3p, mmu-miR-124-3p, mmu-miR-122-5p, mmu-miR-1897-5p, mmu-let-7b-5p, mmu-miR-5135, mmu-miR-3103-3p, mmu-miR-344e-3p, mmu-miR-1907, mmu-miR-190a-5p, mmu-miR-873a-5p, mmu-miR-758-3p, mmu-miR-466i-3p, mmu-miR-466l-5p, mmu-miR-5119, mmu-miR-10a-5p, mmu-miR-709, mmu-miR-1194, mmu-miR-497a-5p, mmu-miR-1927,
mmu-miR-377-3p, mmu-miR-669c-3p, mmu-miR-710, mmu-miR-23a-3p, mmu-miR-344-3p, mmu-miR-1195, mmu-miR-297c-5p, mmu-miR-340-5p, mmu-miR-24-3p, mmu-miR-148a-3p, mmu-miR-124-5p, mmu-miR-17-5p, mmu-miR-669b-5p, mmu-miR-541-5p, mmu-miR-425-5p, mmu-miR-3113-5p, mmu-miR-292a-5p, mmu-miR-30e-5p, mmu-miR-669n, mmu-miR-181a-5p, mmu-miR-5123, mmu-miR-7b-5p, mmu-miR-466n-5p, mmu-miR-3087-3p, mmu-miR-3086-5p,
mmu-miR-741-3p, mmu-miR-466o-3p, mmu-miR-182-5p, mmu-miR-764-3p, mmu-miR-1968-5p, mmu-miR-467f, mmu-miR-329-3p, mmu-miR-132-3p, mmu-miR-199a-5p, mmu-miR-15b-5p, mmu-miR-532-5p, mmu-miR-3473a, mmu-miR-194-5p, mmu-miR-3082-5p, mmu-miR-1187, mmu-miR-1843a-5p, mmu-miR-324-3p, mmu-miR-202-5p, mmu-miR-1192, mmu-miR-546, mmu-miR-1896, mmu-miR-692, mmu-miR-297b-5p, mmu-miR-693-3p, mmu-miR-31-5p,
mmu-miR-145a-5p, mmu-miR-205-5p, mmu-miR-466q, mmu-miR-15a-5p, mmu-miR-185-5p, mmu-miR-149-5p, mmu-miR-804, mmu-miR-26a-5p, mmu-miR-3473c, mmu-miR-216b-5p, mmu-miR-370-3p, mmu-miR-339-5p, mmu-miR-669f-3p, mmu-miR-214-3p, mmu-miR-188-5p, mmu-miR-30a-5p, mmu-miR-29b-3p, mmu-miR-466m-3p, mmu-miR-342-5p, mmu-miR-9-5p, mmu-miR-223-3p, mmu-miR-30b-5p, mmu-miR-466d-5p, mmu-miR-125b-5p, mmu-miR-216a-5p,
mmu-miR-511-5p, mmu-miR-590-3p, mmu-miR-155-5p, mmu-miR-297a-5p, mmu-miR-466i-5p, mmu-miR-3064-5p, mmu-miR-139-5p, mmu-miR-712-5p, mmu-miR-495-3p, mmu-miR-335-3p, mmu-miR-466k, mmu-miR-208a-5p, mmu-miR-1198-5p, mmu-miR-450b-5p, mmu-miR-466p-5p, mmu-miR-325-3p, mmu-miR-3089-5p, mmu-miR-342-3p, mmu-miR-669d-5p, mmu-miR-3471, mmu-miR-876-5p, mmu-miR-202-3p, mmu-miR-16-5p, mmu-miR-466f-3p, mmu-miR-1931,
mmu-miR-466e-5p, mmu-miR-432, mmu-miR-410-3p, mmu-miR-466a-5p, mmu-miR-344d-3p, mmu-miR-1906, mmu-miR-195a-5p, mmu-miR-509-5p, mmu-miR-150-5p, mmu-miR-362-3p, mmu-miR-298-5p, mmu-miR-695, mmu-miR-665-3p, mmu-miR-199a-3p, mmu-miR-33-5p, mmu-miR-101a-3p, mmu-miR-3470a, mmu-miR-34b-5p, mmu-miR-675-3p, mmu-miR-30d-5p, mmu-miR-99b-5p, mmu-miR-511-3p, mmu-miR-466l-3p, mmu-miR-706, mmu-miR-759,
mmu-miR-882, mmu-miR-5113, mmu-miR-129-5p, mmu-miR-1912-3p, mmu-miR-19b-3p, mmu-miR-10b-5p, mmu-miR-3085-3p, mmu-miR-186-5p, mmu-miR-7a-5p, mmu-miR-212-3p, mmu-miR-592-5p, mmu-miR-503-5p, mmu-miR-301b-3p, mmu-miR-3071-5p, mmu-miR-290a-5p, mmu-miR-133a-3p, mmu-miR-322-5p, mmu-miR-1934-5p, mmu-miR-29b-1-5p, mmu-miR-1199-5p, mmu-miR-343, mmu-miR-666-3p, mmu-miR-3061-3p, mmu-miR-375-3p, mmu-miR-219a-5p,
mmu-miR-136-5p
